ferric-chelate reductase (NADPH) activity
Escherichia coli K-12, Gene Ontology annotations

Catalysis of the reaction: 2 a Fe(II)-siderophore + NADP+ + H+ = 2 a Fe(III)-siderophore + NADPH.

Identifier: GO:0052851
Synonyms: ferric reductase, NADPH-dependent activity
Parent terms: is a ferric-chelate reductase activity
Aspect: molecular function
Evidence codes: IBA biological aspect of ancestor; IDA direct assay; IEA electronic annotation

Genes annotated directly (1):
- nfeF (NADPH-dependent Fe(3(+))-chelate reductase): enables, IDA PMID:21097627; IDA PMID:22098718; IEA; IBA
